Organism: Homo sapiens
Source: Enrichr library Rare Diseases GeneRIF ARCHS4 Predictions
Set type: genes associated with a disease
Resource: https://www.ncbi.nlm.nih.gov/gene/about-generif

Genes (200):
A1BG, A1CF, A2M, ABCB11, ABCB4, ABCC2, ABCC6, ABCG5, ABCG8, ACOX2, ACSM2A, ACSM2B, ACSM5, ACY1, ADH1A, ADH4, ADH6, AFM, AGT, AGXT, AHSG, AKR1C4, ALB, ALDH4A1, AMBP,
AMDHD1, ANG, ANGPTL3, APCS, APOA2, APOA5, APOB, APOC1, APOC2, APOC3, APOC4-APOC2, APOF, APOH, APOM, ARG1, ARSL, ASGR1, ASGR2, BAAT, BHMT2, C2, C2orf72, C3, C3P1, C4A,
C4B, C4BPA, C4B_2, C5, C6, C8A, C8B, C9, CFB, CFHR1, CFHR2, CFHR3, CFHR4, CFHR5, CFI, CIDEB, COL27A1, CP, CPB2, CPN1, CREB3L3, CYP2C18, CYP2C8, CYP2C9, CYP2D6,
CYP2E1, CYP4A11, CYP4F12, CYP4F2, CYP8B1, DPYS, ECHDC2, EHHADH, ENTPD5, F10, F11, F12, F13B, F2, F7, F9, FABP1, FGA, FGB, FGFR4, FGG, FGL1, FMO3, FMO5, FTCD,
G6PC1, GCKR, GJB1, GLYCTK, GPC3, GPT, HAO1, HGD, HGFAC, HMGCS2, HNF4A, HP, HPD, HPN, HPR, HPX, HRG, HSD17B6, HYAL1, IGFBP1, INHBC, ITIH1, ITIH2, ITIH3, ITIH4,
KHK, KLB, KNG1, MASP2, MAT1A, MBL2, MLXIPL, MST1, MST1P2, MTND4P20, MTTP, NR1H4, NR1I2, ORM1, ORM2, OTC, PAH, PCK1, PCK2, PCSK6, PIPOX, PLA2G12B, PLG, PON1, POR,
PROC, PRODH2, PROS1, RAB17, RBP4, RBP5, REEP6, RGN, RP11-407N17.3, RP4-608O15.3, RP5-966M1.6, RRBP1, SAA4, SEC16B, SELENOP, SEMA4G, SERPINA1, SERPINA11, SERPINA4, SERPINA5, SERPINA7, SERPINC1, SERPIND1, SERPINF2, SLC13A5,
SLC22A1, SLC22A7, SLC25A47, SLC28A1, SLC2A2, SLC38A3, SLC39A14, SLC39A5, SLC5A9, SLCO1B1, SMLR1, TDO2, TF, TFR2, TM4SF5, TMEM82, TMPRSS6, UGT1A1, UGT1A4, UGT2B10, UGT2B4, UGT2B7, UNC93A, UROC1, VTN

Gene set: Homocysteinemia
